proximal symphalangism 1
Xenopus tropicalis, Alliance of Genome Resources disease annotations

A proximal symphalangism that is characterized by ankylosis of the proximal interphalangeal joints, carpal and tarsal bone fusion, and, in some cases, conductive deafness and that has material basis in heterozygous mutation in the NOG gene on chromosome 17q22.

Identifier: DOID:0080787
Synonyms: proximal symphalangism, 1A; SYM1; SYM1A
Parent terms: is a proximal symphalangism
Evidence codes: IEA electronic annotation

Associated genes (1):
- nog (noggin): implicated via orthology, IEA based on NOG (Hsa)
